Organism: Homo sapiens
Source: GenCC gene-disease validity submissions

Genes (1):
- CSF1R (colony stimulating factor 1 receptor): strong (autosomal recessive, Labcorp Genetics (formerly Invitae)) PMID:11756160 PMID:22046273; definitive (autosomal recessive, G2P) PMID:30982608 PMID:30982609; definitive (autosomal recessive, ClinGen) PMID:11756160 PMID:22046273

Disease: brain abnormalities, neurodegeneration, and dysosteosclerosis
Identifier: MONDO:0032772
